Transcription factor: Runx1 (runt related transcription factor 1) (part 2 of 9)
Species: Mus musculus
Database: UniBind robust binding sites
Method: ChIP-seq peaks with a well-placed motif match, within 1000 bases of a transcription start site; from most of the collection's experiments

Genes with a site, most supported first, continued:
Fcho1, Klf2, Inpp4b, Trir, Chd9, Got2, Dync1li2, ENSMUSG00000110630, Rrad, Gm33023, Nfat5, Cfdp1, Atmin, Hsdl1, Clmb, Foxf1, Afg3l1, Tomm20, Kbtbd3, Aasdhppt, Gm17571, Sesn3, Pin1, Tmed1, Rab3d,
Acp5, Bbs9, Rcn2, Peak1, Arih1, ENSMUSG00000094201, Pdcd7, Trip4, Csnk1g1, Sltm, Rwdd2a, Pgm3, Nck1, Dcaf1, Rbm15b, Ifrd2, Gm16343, Ip6k2, Gm33460, Cfp, Cd99l2, Flna, Prkx, Efnb1, Pin4,
Armcx1, Rps6ka3, Ogfrl1, Phf3, Cox5b, Vwa3b, Tsga10, Gm26805, Tbc1d8, Uxs1, ENSMUSG00000101395, Inpp1, Ormdl1, Pms1, Gm28778, Asnsd1, Gm28551, Asdurf, Bzw1, Sumo1, ENSMUSG00000093843, Gm38062, Armc9, Gm28199, Ilkap,
Pam, Bcl2, Dyrk3, Zbed6, Zc3h11a, Ivns1abp, ENSMUSG00000100954, Tor3a, Gm30906, Bclaf1, ENSMUSG00000069713, ENSMUSG00000097012, LOC139637970, Epb41l2, Ncoa7, Hey2, Mfsd4b3-ps, Smpd2, Ppil6, ENSMUSG00000112766, Ctnna3, Reep3, Zwint, Gm46234, Derl3,
Slx9, Trappc10, Bsg, Gm25794, Kiss1r, R3hdm4, Mbd3, Klf16, Pip5k1c, Mfsd12, Nfic, Tle6, Gas2l3, Cep290, Tmtc3, Bbs10, Rap1b, Helb, Ddit3, ENSMUSG00000092384, LOC139637967, Naca, Rab5b, Selenom, ENSMUSG00000084170,
Nipsnap1, Thoc5, Znrf3, Mrps24, Gm24000, Ehbp1, Rtn4, Npm1, Thg1l, Canx, Sec24a, Slc22a21, Lyrm7, ENSMUSG00000087347, Mrpl55, 2610507I01Rik, 4930412M03Rik, Ncor1, Snord49b, Snord49a, 2410006H16Rik, Trim16, Kctd11, Acap1, Mir22hg,
Prpf8, Pitpna, Nek8, Pigs, ENSMUSG00000070354, Evi2a, Synrg, Trim37, Gm11491, ENSMUSG00000095969, ENSMUSG00000098943, ENSMUSG00000105025, ENSMUSG00000098641, ENSMUSG00000104896, Mmd, Utp18, Mbtd1, Nme2, Gngt2, Abi3, Nfe2l1, Dnajc7, Naglu, Psmc3ip, Retreg3,
Tubg1, Brca1, ENSMUSG00000065767, Arl4d, Tmub2, Ccdc43, Cdc27, Myl4, Cep112, Abca5, Gprc5c, Recql5, Sap30bp, H3f3b, Rnf157, Cyth1, Ccdc40, Tbc1d16, Aatk, Slc38a10, ENSMUSG00000085636, Alyref, Anapc11, Fn3krp, Qtgal,
Sf3b6, Ldah, ENSMUSG00000112694, Mycn, Rps7, Hbp1, Nampt, ENSMUSG00000064663, Snx6, Nfkbia, Brms1l, Klhl28, L2hgdh, Dmac2l, Pygl, F730035M05Rik, Dhrs7, Max, Abcd4, Dlst, Psmc1, Lgmn, Ubr7, Gon7, Gm28051,
Serpina3f, Mok, 4921507G05Rik, Cdc42bpb, Inf2, ENSMUSG00000053499, Zkscan4, H3c7, Hfe, Cmah, ENSMUSG00000084788, BC005537, Serpinb6b, Ninj1, Secisbp2, Drd1, Fbxl21, Klhl3, Gm47918, Mrpl36, Slc12a7, Exoc3, Cast, Arrdc3, Cox7c,
ENSMUSG00000089940, Fcho2, Srek1, Kif2a, 3830408C21Rik, Kctd6, Ppp3cb, 1810062O18Rik, Usp54, Pofut4, Ndst2, Ap3m1, Gm26660, Appl1, Glud1, Shld2, Tspan14, Osgep, Apex1, Acin1, Ift88, Xpo4, Cab39l, Setdb2, Trim13,
Elp3, Ccar2, Rb1, Cog3, Tpt1, Gm4285, Commd6, Gm31072, 1700100I10Rik, Gpr180, Fbxo4, Rimoc1, Gm2093, Amacr, Retreg1, Otulinl, Ubr5, Gm49312, Gm8705, Klf10, Zhx2, Ntaq1, Gm37947, Myc, Dennd3,
Kifc2, Arhgap39, Cyth4, ENSMUSG00000116287, Josd1, Rpl3, ENSMUSG00000105167, Mief1, L3mbtl2, Rangap1, Prr5, Gtse1, Slc38a1, Vdr, Tmem106c, Tuba1a, Gm49450, Soat2, Atp5mc2, Calcoco1, Ubald1, Rrn3, Pkp2, Ppm1f, Septin5,
Gm49601, Cdc45, Ufd1, Hira, Mrpl40, Camk2n2, Magef1, Ccdc50, Ncbp2, Ncbp2as2, Pak2, Osbpl11, Heg1, Polq, Btla, Plcxd2, Mrps6, Slc5a3, Gm49711, Dop1b, ENSMUSG00000116838, Tfb1m, 1700102H20Rik, Zfp760, Paqr4,
Traf7, Noxo1, Gfer, Ndufb10, Clcn7, Lmf1, Ergic1, Bnip1, Kifc5b, Bltp3a, Rpl10a, Gm49889, ENSMUSG00000089622, Gm49999, Sik1, Hsd17b8, Nelfe, Skic2, Ddr1, ENSMUSG00000092219, ENSMUSG00000092368, Aars2, Vegfa, Sema6b, Safb2,
Safb, Lonp1, Nrtn, Vapa, Ppp4r1, Ankrd12, Ddx11, ENSMUSG00000117069, Spdyaos, Memo1, Ltbp1, Ccny, Rock1, Mocos, Polr2d, Gm26533, Epb41l4aos, Gm23639, Pura, ENSMUSG00000065145, Rnf14, Phax, Aldh7a1, Prelid3a, Seh1l,
Gm26910, 4930503L19Rik, Stard6, Mex3c, Acaa2, ENSMUSG00000088689, Gm23119, Dym, Smad2, Pias2, Rbfa, ENSMUSG00000117888, Tesmin, Unc93b1, ENSMUSG00000024869, Gm16312, Nudt8, 4833408A19Rik, Ccs, Ccdc87, Rasgrp2, Plcb3, Snora57, 1810009A15Rik, Mir5136,
Gm49416, Eef1g, Gm50345, ENSMUSG00000064032, Patl1, Tjp2, Pabir1, Sgms1, Ubtd1, Mrpl43, Twnk, Gm24610, Xpnpep1, Mxi1, Smc3, Cacul1, Csf2ra, Arhgap21, Gm13375, Tubb4b, Slc34a3, Uap1l1, Tmem250, Rapgef1, Abl1,
Golga2, Fpgs, ENSMUSG00000087187, Golga1, Cytip, Gorasp2, Gm26558, Nup35, Zswim2, Fnbp4, Gm13778, Psmc3, Ttc17, 2810002D19Rik, Api5, Traf6, Cd44, Rcn1, Lin7c, ENSMUSG00000096764, Emc7, Ankrd63, Ino80, ENSMUSG00000105465, Serf2,
Wdr76, Mfap1a, Golm2, Gm14019, Ctdspl2, Mageb3, Coxfa4l3, Pank2, Rassf2, Mkks, Slx4ip, Gm56450, Sec23b, Pygb, Tpx2, Spag4, Nfs1, Romo1, Ndrg3, Srsf6, Znfx1, Rnf114, Spata2, Lsm14b, Zfp512b,
Samd10, Pex2, Il7, Gm16685, Gyg1, Sec62, ENSMUSG00000097786, Ttc14, Fxr1, Gm43077, Cog6, Dhx36, Mettl25b, Isg20l2, Naxe, Ubqln4, Lamtor2, Adam15, Snx27, Vps45, Bola1, H2ac20, ENSMUSG00000094812, Prkab2, Pde4dip,
Notch2, Tspan2, Tspan2os, 2010016I18Rik, Kcna3, Sars1, S1pr1, Gm9889, Rtca, Bcar3, Gm42997, Spata1, Gng5, Pigk, Pip4p2, Mms22l, Map3k7, Tln1, Creb3, Rnf38, Trmo, Fsd1l, ENSMUSG00000073843, Megf9, Ccdc171,
Leprot, Pars2, Acot11, Ndc1, Coa7, Rps8, Gm26330, Snord55, Rnf220, Dph2, Slc2a1, Hivep3, Yrdc, 1110065P20Rik, Eva1b, Phc2, Hdac1, Tmem222, Arid1a, Man1c1, Srrm1, Fuca1, Zfp46, ENSMUSG00000101493, ENSMUSG00000086159,
Crocc, Mad2l2, Park7, Gm23405, Tmem240, 1500002C15Rik, Tomm7, Tyms, Agbl5, Yes1, Nop14, Grk4, Fbxl5, Gm43182, Tec, Fip1l1, Chic2, Scarb2, Fbrsl1, Ep400, Gm15559, Usp30, Mlec, Tpcn1, Drc10,
Rasal1, Gm15749, Trafd1, Gm42020, P2rx4, Mlxip, Gm15751, Nipsnap2, Pom121, Ssc4d, Prkrip1, Slc12a9, Zkscan1, Wipi2, Gm15708, Lnx2, Lsm8, ENSMUSG00000106874, Nrf1, Stmp1, Ubn2, Mkrn1, Gm10244, Agk, Zfp398,
Krabd3, Gm16630, Pals2, Skap2, Gm44077, Herc3, Il12rb2, Krcc1, Mir8112, Tgoln1, ENSMUSG00000079511, Ccdc142, 1700003E16Rik, Wdr54, Cct7, Pradc1, Tia1, Aak1, Gfpt1, Eefsec, ENSMUSG00000107561, Ruvbl1, Slc25a26, Rad18, Mtmr14,
Tatdn2, Raf1, ENSMUSG00000107994, Tmcc1, Zfp239, Tigar, Foxm1, Borcs5, Etnk1, Ergic2, 4732416N19Rik, Bicd1, Tsen34, Dnaaf3, Zscan22, Trim28, Smg9, Pafah1b3, Egln2, Snrpa, Actmap, Sptbn4, Blvrb, Sertad1, Zfp974,
Paf1, Med29, Rasgrp4, Zfp74, ENSMUSG00000063623, Zfp568, E130208F15Rik, ENSMUSG00000086184, Pepd, Zfp619, Zfp175, Atf5, ENSMUSG00000074141, Nup62, Gys1, Ruvbl2, Nucb1, Tmem143, Syngr4, Tmem86a, Gm45474, Gm2788, Klhl25, Zfp710, Map6,
Mrpl17, Btbd10, Smg1, 4930583K01Rik, Xpo6, ENSMUSG00000055323, Ypel3, Spn, Fbrs, Rnf40, Cfap119, Bckdk, Bag3, Oat, Mki67, 9430038I01Rik, Gm45785, Tmem80, Deaf1, Taldo1, Polr2l, Nadsyn1, Dhcr7, Tpcn2, Map2k7,
Gm49320, Ctxn1, Rasa3, Gm10060, Dlc1, Ing2, ENSMUSG00000074357, Neil3, Sap30, Hpf1, Nr2c2ap, Kxd1, Ssbp4, Pgpep1, Unc13a, Tpm4, Otud4, G430095P16Rik, Prdx2, Thsd8, Mylk3, Itfg1, Phkb, Pard6a, Ist1,
Zfp821, Ap1g1, Tmem170, Adat1, 1700030J22Rik, Mphosph6, ENSMUSG00000074065, Dnaaf1, 1700016A09Rik, Fbxo31, ENSMUSG00000097812, Piezo1, Gm45894, Fanca, Rhou, Endod1, Cwc15, Kdm4d, Panx1, Ilf3, Swsap1, Siae, Tbrg1, Hinfp, Bcl9l,
Ncam1, Kif23, Rpl4, Zwilch, Tex9, Arpp19, Cilk1, Slc17a5, Dop1a, Morf4l1, Plscr2, Dipk2a, ENSMUSG00000097777, ENSMUSG00000100522, Ppm1m, Shisa5, Osbpl10, Stt3b, Azi2, Csrnp1, Gm34425, Tcaim, Hdac6, Suv39h1, 1810030O07Rik,
5730405O15Rik, Mir5617, Fam3a, Atp7a, Rragb, Syap1, Hccs, Sox17, Rev1, Gm31812, Nbeal1, Ccnyl1, 2810408I11Rik, Bard1, Pnkd, Tmbim1, Hes6, Cops9, Rnpepl1, 5033417F24Rik, Zcchc2, Vps4b, Clasp1, Ptpn4, Cxcr4,
Nucks1, Atp2b4, Ube2t, Arl8a, Gm37423, Rgs2, Swt1, Trmt1l, 4930523C07Rik, ENSMUSG00000104111, Rc3h1, Uap1, Gm37748, Fcgr3, Fcer1g, Ifi204, Adss2, Disp1, Taf1a, Ints7, Dtl, Gm10516, Gm37055, Mthfd1l, Cnksr3,
Ginm1, Stxbp5, ENSMUSG00000112146, Epm2a, Mtfr2, Tbpl1, P4ha1, Vsir, Lrrc20, Kifbp, ENSMUSG00000105203, Ddx50, A930033H14Rik, Rab36, Specc1l, Mcm3ap, Ybey, Sumo3, ENSMUSG00000112662, Tmem259, Sbno2, Rps15, ENSMUSG00000089228, Mknk2, Zbtb7a,
Gm16104, Gna11, Gm17745, Nr2c1, Cradd, Saxo6, ENSMUSG00000112402, Gm33677, Grip1, ENSMUSG00000112716, Ppm1h, Sec14l2, Sf3a1, Ccdc157, Mtmr3, Kremen1, Gck, Nudcd3, A730071L15Rik, H2az2, Etaa1, ENSMUSG00000086468, Rab1a, Aftph, Tmem17,
Usp34, Ppp4r3b, ENSMUSG00000086725, Sptbn1, Nudcd2, Hmmr, Rnf145, Cyfip2, Trim41, Ifi47, Zfp2, Clk4, Msantd5l, Hnrnpab, Septin8, Slc22a5, Gemin5, 2810021J22Rik, Srebf1, Tmem11, Sack1g, Adora2b, Lrrc75a, Mmgt2, Rnf227,
Eif4a1, Eif5a, Arrb2, Pfn1, Zfp3, Pafah1b1, Wdr81, ENSMUSG00000109715, Myo1c, Nxn, Rpl23a, ENSMUSG00000065676, Bltp2, ENSMUSG00000055072, Utp6, Zfp207, Heatr6, Mtmr4, Supt4a, Dgke, Arhgap23, Zpbp2, Rundc1, Gm27029, Ptges3l,
Rdm1, ENSMUSG00000106014, Smarcd2, Ush1g, Otop2, Trim65, Septin9, ENSMUSG00000085434, Metrnl, Odc1, Hpcal1, Asap2, Adi1, Tspan13, Bzw2, Ankmy2, Ifrd1, Gm7008, Mir1938, Dnajb9, Mir5627, Prorp, Pnn, Fbxo33, 9330151L19Rik,
Gm49383, Sgpp1, Syne2, Plekhg3, Fut8, ENSMUSG00000112150, Erh, Slc39a9, Mideas, Ptgr2, Entpd5, Bbof1, Ylpm1, Sel1l, Gm47196, Dglucy, Cpsf2, Ndufb1, Gm20604, Mir345, Atp5mj, 9230104M06Rik, ENSMUSG00000104422, ENSMUSG00000094787, Ighv1-55,
Ighv1-58, Pfkp, Nkapl, ENSMUSG00000105014, H2ac15, H2bc15, ENSMUSG00000105580, Gm48356, H2bc9, H2bc6, ENSMUSG00000080741, Gmnn, Uqcrfs1, Gm6093, Gm47916, Gm15908, ENSMUSG00000114662, Gfod1, Sirt5, Mylip, Tpmt, Kdm1b, Card19, Fgd3, Ippk,
Gadd45g, Diras2, Zfp346, Golm1, Ctsl, Arb2a, ENSMUSG00000114554, Lhfpl2, Zbed3, Hmgcr, Enc1, Btf3, Gm9828, Ptcd2, Mrps27, Rad17, ENSMUSG00000052293, ENSMUSG00000078941, Smim15, Ercc8, Ndufaf2, Ccno, Hmgcs1, Rarb, Gm48162,
Rtraf, Polr3a, Sh3bp5, Cnih1, Mettl17, Hnrnpc, Supt16, ENSMUSG00000097533, Prmt5, Tm9sf1, Gm49747, Gmpr2, Nedd8, Micu2, ENSMUSG00000097303, Nup58, Ctsb, Pinx1, Pbk, Polr3d, Mir320, Itm2b, Gtf2f2, Rgcc, Tdrd3,
Lifr, Angpt1, Eny2, Nudcd1, Mtbp, Mrpl13, Zhx1, Gm29394, Puf60, Cyc1, Cpsf1, Zftraf1, Eif3d, Lgals2, Triobp, Cby1, Fam227a, Rps19bp1, Grap2, Xpnpep3, St13, n-R5s41, Poldip3, Rnu12, Mcat,
Tspo, 5031439G07Rik, Siral2, Lrrk2, Prickle1, Ano6, Scaf11, 4930578M01Rik, Mcrs1, 1700120C14Rik, Galnt6, Adcy9, Coro7, Nmral1, Txndc11, Yars2, Fgd4, Crkl, Med15, Fam43a, Bdh1, Gm15743, Itgb5, Poglut1, Cd200r4,
4930453N24Rik, Gbe1, Gm30726, Synj1, Tulp4, Dynlt1c, Cep43, Sod2, Wdr27, 1600012H06Rik, Chd1, Prss30, Tbc1d24, Mir6965, Tbl3, Cramp1, Rab11fip3, Cuta, Trp53cor1, Btbd9, Gm50240, Cyp4f41-ps, Zfp472, Nrm, Trim39,
H2-M3, Dnph1, Tfeb, Sgo1, Chaf1a, Gm17133, Twsg1, Hnrnpll, Cdkl4, Foxn2, ENSMUSG00000063087, Zfp521, Rnf138, Galnt1, Slc39a6, Elp2, Epb41l4a, Apc, Gm10548, Fam13b, Cdc23, Cystm1, Diaph1, Ccdc112, Rbm22,
Slc26a2, Napg, Lrfn4, Pacs1, Ap5b1, Rela, Fermt3, Cox8a, Tmem223, Taf6l, Bscl2, Mta2, Rab3il1, Vps13a, ENSMUSG00000046388, Ostf1, Nmrk1, 2410080I02Rik, Dock8, Rfx3, Cep55, ENSMUSG00000069554, Zdhhc16, Exosc1, Mms19,
Avpi1, Taf5, Gm50402, ENSMUSG00000092655, Usp6nl, ENSMUSG00000118578, Atp5f1c, Kin, Itih5, Vim, Qsox2, Surf2, Surf1, Gsn, Gm35202, Strbp, Dennd1a, Gm13481, Acvr2a, Gca, Gm13632, Pdk1, Cdca7, Zdhhc5, Slc39a13,
Hsd17b12, Ldlrad3, Disp2, Gchfr, Gm28042, ENSMUSG00000087458, Jmjd7, AV039307, Ttbk2, Mapda, Lcmt2, Mfap1b, ENSMUSG00000104603, Slc28a2, Slc27a2, Ciao1, Tmem127, Bub1, Lzts3, Napb, Pigu, Mir695, Dsn1, Ppp1r16b, Zhx3,
Sys1, Arfgef2, Atp5f1e, Ppdpf, Pcmtd2, Pag1, Pde7a, Pld1, Rpl22l1, ENSMUSG00000103827, Mynn, Prkci, Actl6a, Afg2a, Nudt6, Ankrd50, Rnf13, Mbnl1, Miso1, Mir8120, Nmd3, Pdcd10, Mnd1, Cct3, Tsacc,
Lmna, Slc50a1, Pbxip1, S100a4, Vps72, Arnt, ENSMUSG00000106431, Ankrd35, Trim45, Sike1, Rsbn1, Csf1, Ppp3ca, Dnajb14, 2410004B18Rik, Bpnt2, Rad54b, Pdp1, 1700123M08Rik, Rbm12b1, Nbn, Usp45, Manea, Rngtt, Gm11934,
Akirin2, Rars2, Orc3, Myorg, Gne, Pole3, 4933430I17Rik, Tmem268, Kdm4c, ENSMUSG00000085482, Dmac1, Acer2, Hacd4, Cdkn2b, Hook1, 9530080O11Rik, Jak1, Ttc4, Glis1, ENSMUSG00000092723, Orc1, Prpf38a, 9630013D21Rik, Spata6, Cmpk1,
Mknk1, Ipp, Eif2b3, P3h1, AU022252, Foxj3, Frg2f1, Yars1, S100pbp, Gm12967, ENSMUSG00000099322, Laptm5, Oprd1, Cep85, Hp1bp3, Iffo2, ENSMUSG00000103366, Dhrs3, Zfp933, Fbxo44, Fbxo2, Tardbp, Espn, Ssu72, Acap3,
Pusl1, Fam133b, Gm43017, Cldn12, Fam185a, Ccdc146, Napepld, 1700096K18Rik, Paxip1, Il6, Gm43852, Pisd, Nicol1, Fam193a, Slc75a1, Acox3, Rab28, Med28, Ugdh, Ociad1, Sgcb, Gm43799, ENSMUSG00000106783, Prdm8, Wdfy3,
Ptpn13, Tgfbr3, Btbd8, Dr1, Tpst2, Selplg, Myo1h, Gm57857, Coq5, Rfc5, ENSMUSG00000086075, Ptpn11, Aldh2, Gm42879, Pptc7, Orai1, ENSMUSG00000106555, Psmd9, Sbno1, ENSMUSG00000099144, Atp6v0a2, Tmem248, Gm6598, Bud23, Dnajc30,
Por, ENSMUSG00000106237, Tecpr1, Gm43267, Uspl1, Mm2pr, Ube2h, 1700095J07Rik, Slc37a3, Ssbp1, Cul1, Creb5, Nod1, Avl9, Gm26628, Gm44145, Hdac11, Xpc, Lsm3, Rbsn, Crbn, Creld1, Vhl, Hrh1, Rad52,
ENSMUSG00000097831, Wnk1, ENSMUSG00000030337, Rad51ap1, Ferry3, Arhgdib, Kras, Sinhcaf, Mboat7, Tmem150b, Zik1, Zscan18, ENSMUSG00000109594, Ppp5c, Mir3100, Clasrp, Apoc2, Zfp93, Lipe, Psmc4, Dyrk1b, Kmt2b, Mir3569, Lsr, Fam187b,
Cebpg, ENSMUSG00000108333, Zfp715, Plekha4, Ppp1r15a, ENSMUSG00000109632, Misfa, Mef2a, Fes, Sec11a, Rps17, Il16, Rab30, ENSMUSG00000074024, Acer3, Kcne3, Clpb, Tomt, Rhog, Eif3f, Rpl27a, Mical2, Gm45355, 1110004F10Rik, ENSMUSG00000087621,
Gde1, Arhgap17, Apobr, Coro1a, Taok2, Maz, Orai3, 2310057M21Rik, Chst15, Glrx3, Arhgef18, Shcbp1, Tubgcp3, 4931415C17Rik, Fbxo25, Nek3, Rnf170, Hook3, Gm45692, Gm29243, Dctd, Spcs3, Clcn3, Klhl2, Psd3,
Gm20422, Cilp2, Lsm4, Mast3, Ushbp1, Ap1m1, Eps15l1, Gm45779, Lsm6, Noazfp, Prkaca, Yju2b, 4921524J17Rik, 1700051O22Rik, Dnaja2, Tent4b, Adcy7, Nkd1, Bbs2, Polr2c, Dok4, Acd, Nfatc3, Tango6, Nob1,
Cmtr2, Ddx19b, Wwox, Rpl13, ENSMUSG00000064450, Nup133, Gm45890, Fsaf1, Gnpat, Sipa1l2, Ntpcr, Smarca4, Ldlr, ENSMUSG00000097155, Prkcsh, Odad3, Ecsit, Dpy19l1, Snx19, ENSMUSG00000111109, Zbtb44, Ddx25, Hyls1, Pate2, Tbcel,
Ift46, Pcsk7, Rnf214, Sidt2, Sik3, Pstpip1, Man2c1, Man2c1os, Arid3b, Map2k5, Snx1, Ciao2a, Aph1c, Gm17098, Lactb, Mns1, Lrrc1, ENSMUSG00000099094, Eef1a1, Senp6, Sh3bgrl2, Elovl4, Copb2, ENSMUSG00000051074, Pik3cb,
Amotl2, Abhd14b, Rbm5, Rhoa, Tcta, Nckipsd, Slc26a6, Eif1b, D830035M03Rik, Gm26797, Tmem42, Gm9856, Gm49323, Lars2, Rpgr, Fundc1, Rbm10, Syn1, Uxt, A230072C01Rik, Bcorl1, Zfp280c, Mtmr1, Vma21, Emd,
Atp6ap1, Gk, Brwd3, 2810403D21Rik, Nap1l3, Tsr2, Fam120c, A230072E10Rik, Phf8, Kdm5c, Rbbp7, Gm15246, Sgk3, ENSMUSG00000088916, Gm28095, Mcm3, Efhc1, Rab23, Imp4, Vma22, Ptpn18, Gm38049, Cnnm4, Cnnm3, Actr1b,
Inpp4a, ENSMUSG00000102231, Il18rap, Mob4, Clk1, Cflar, Fzd7, Bmpr2, Fam117b, ENSMUSG00000103822, Abi2, Ino80dos, Ino80d, Dnajb2, Stk11ip, Wdfy1, Agfg1, ENSMUSG00000093782, Pid1, Sh3bp4, Otos, D2hgdh, Gin1, Gm7160, Ccdc93,
Actr3, Zranb3, R3hdm1, Mcm6, Slc41a1, Slc45a3, Dstyk, Gm37368, Ipo9, Nav1, Csrp1, Rgs1, Ptgs2os2, Tpr, Odr4, Rgl1, Arpc5, Gm28286, Tor1aip1, Ralgps2, ENSMUSG00000101905, Kifap3, Mpc2, Dcaf6, Gm37856,
Pogk, Uhmk1, 4930500M09Rik, Ndufs2, Usp21, ENSMUSG00000091993, Or6k2, Coq8a, Mia3, Mtarc2, Rps6kc1, Nek2, Gm38037, Hsd11b1, Gm32250, Lrp11, Katna1, Ppil4, Echdc1, ENSMUSG00000110830, Gm16364, Cep85l, Gm47641, Gja1, Chst3,
Ccar1, Sirt1, Jmjd1c, Rtkn2, Cisd1, Bcr, Susd2, Gm49325, Ube2g2, Gatd3a, Rrp1, Abca7, Cirbp, Gamt, Mob3a, Thop1, Pias4, Nuak1, Gm47962, Metap2, Mrpl42, Lgr5, Cnot2, Gm31593, Hmga2,
Mars1, Timeless, Cs, Myl6b, Castor1, Lif, Gm11958, Nf2, Ewsr1, Rhbdd3, Zmiz2, Papolg, ENSMUSG00000084769, Cfap36, Mtif2, Psme4, Asb3, Erlec1, Ubtd2, Stk10, Fbxw11, Rars1, Gm16170, Sqstm1, Nhp2,
Ppp2ca, ENSMUSG00000093006, Aff4, Uqcrq, Anxa6, Zfp39, ENSMUSG00000086063, Trim17, H2ac25, Arf1, Pemt, Map2k3os, Usp22, Slc47a1, ENSMUSG00000086674, Ctdnep1, ENSMUSG00000105100, Phf23, Atp2a3, Haspin, Ctns, Shpk, Mettl16, Sgsm2, ENSMUSG00000085088,
Git1, Wsb1, Myo1d, Lig3, Gm11423, Slfn5, Slfn10, Tada2a, Mks1, Scpep1, Cacna1g, Socs7, Epop, Rpl19, Ormdl3, Rara, Eif1, Acly, Cnp, Stat3, ENSMUSG00000085594, Hrob, Kcnj2, Slc39a11, Cdc42ep4,
Galk1, Acox1, Ten1, Foxj1, Cant1, Gaa, Oxld1, Ccdc137, Rhob, Laptm4a, Slc66a3, Gm49326, Rnaseh1, Trappc12, Cbll1, Snx13, Eapp, Ppp2r3c, Ralgapa1, ENSMUSG00000046747, ENSMUSG00000092949, Mbip, Klhdc2, Vcpkmt, Trmt5,
Slc38a6, Pals1, Plekhh1, Vti1b, Psen1, Acot3, Zfp410, Gm47484, Batf, Tgfb3, Gm48008, Irf2bpl, Ahsa1, ENSMUSG00000106561, Ptpn21, Lyset, Moap1, Ddx24, Ccdc85c, Hsp90aa1, Tecpr2, Cinp, Adss1, Cdca4, Gpr132,
Btbd6, ENSMUSG00000076688, ENSMUSG00000096020, ENSMUSG00000094075, ENSMUSG00000096150, Zfp386, Zmynd11, Edaradd, Tbce, Aoah, Trim27, Zkscan8, H2ac13, H2bc13, H4c9, H4c4, H1f2, Gm11343, Carmil1, ENSMUSG00000113216, Psmg4, Pxdc1, Cdyl, ENSMUSG00000114828, Eef1e1,
Mcur1, Gm32834, Thoc3, Arl10, Higd2a, Nop16, Cltb, Mxd3, Pdlim7, Gm47602, Ercc6l2, Zfp367, Gm47513, Prxl2c, Zfp595, Zfp493, Ndufs6, Trip13, Brd9, Ell2, Rps23, Cenph, Slc30a5, Mast4, Ankrd55,
Ndufs4, Mocs2, Slc4a7, Rft1, Wdfy4, Styx, Gm48933, Samd4, Ktn1, Arhgef40, Slc7a8, Pck2, Parp4, Mphosph8, Btf3-ps18, Pspc1, Sap18, Mir3077, Spata13, Ebpl, Spryd7, ENSMUSG00000102151, Zfp395, Trim35, 1700001G11Rik,
Adra1a, Chmp7, Pdlim2, Ppp3cc, Lrch1, Lrrc63, ENSMUSG00000089733, Serp2, Sugt1, Mzt1, Mycbp2, Gpc5, Stk24, Clybl, Gm54621, Cplane1, Il7r, Sub1, Dap, Rida, Pop1, Stk3, Rrm2b, ENSMUSG00000115249, Oxr1,
Fam91a1, ENSMUSG00000099295, ENSMUSG00000091412, Zfat, Ago2, 4933427E11Rik, Them6, Zc3h3, Pycr3, Zfp707, Mroh1, Slc33a2, Rbfox2, Myh9, Tst, Mpst, Sh3bp1, Gm49510, Pick1, Gm49486, Tef, Serhl, Cyb5r3, Gm49463, ENSMUSG00000089680,
C230037L18Rik, Zcrb1, Pphln1, ENSMUSG00000097643, Slc38a2, Gm29331, Rhebl1, Racgap1, Cox14, Larp4, ENSMUSG00000100084, Dazap2, ENSMUSG00000097093, Acvrl1, Map3k12, Mir688, Rmi2, Prkdc, Mcm4, Rimbp3, P2rx6, Lrrc74b, 2510009E07Rik, Rfc4, ENSMUSG00000116733,
AU015336, Atp13a3, ENSMUSG00000116946, Nrros, Rnf168, Gm15657, Timmdc1, Igsf11, Riox2, Mrpl39, Ltn1, Gm49704, Ifnar2, Chaf1b, Tiam2, Fam120b, Prdm9, Zfp983, ENSMUSG00000117070, Zfp944, Zfp758, Elob, Rnps1, D330041H03Rik, Pgp,
Snord60, Ift140, Chtf18, Rpusd1, Metrn, Pigq, Phf1, Itpr3, Hmga1, Gm49774, Nudt3, Gm49741, Srpk1, Mtch1, Ubash3a, Myo1f, Tap2, Gm20496, Hspa1l, Hspa1a, Bag6, Gm20442, Slc25a27, Cyp39a1, Gm25008,
F630040K05Rik, Rrp36, Ppp2r5d, Dazl, Mpnd, Fbxl17, Yipf4, Gm31645, Sos1, Zfp36l2, Srbd1, Msh2, Mettl4, 2700099C18Rik, Esco1, Ss18, Zfp24, Pik3c3, Stard4, Snhg4, Gm41693, Prelid2, Fem1c, ENSMUSG00000086600, Csnk1g3,
Gm4221, Chsy3, Csnk1a1, Mppe1, Spire1, Cxxc1, Smad7, Atp5f1a, Pstpip2, Ctdp1, Zfp516, Gm52988, Cndp2, Kmt5b, Ndufs8, Ndufv1, ENSMUSG00000117718, Rce1, Mrpl11, Klc2, ENSMUSG00000117710, Eif1ad, Banf1, Cdc42ep2, Syvn1,
Sac3d1, Atg2a, Sf1, Ppp1r14b, Zfta, Vps37c, Tmem132a, Tle4, Cemip2, Insl6, Sgms1os1, Pcgf5, Marchf5, Cpeb3, Myof, Tm9sf3, Scd4, Hif1an, Pcgf6, B230217O12Rik, Echdc3, Itga8, Pter, Plxdc2, Acbd5,
Ubac1, Snapc4, Ntng2, 6530402F18Rik, Med27, Sptan1, Tor1a, Qrfp, Nup214, Prrc2b, Ak1, Tank, Ppig, Phospho2, Gpr155, ENSMUSG00000087176, Atf2, Itga4, Ambra1, Cry2, Cd82, Ccdc34, Lpcat4, Fsip1, Chst14,
Chac1, Chp1, Exd1, Itpka, Ehd4, Capn3, Shf, Sema6d, Zfp661, Mrps5, Ttl, ENSMUSG00000087151, Mavs, Adra1d, Dstn, Polr3f, Dzank1, Cst7, Gins1, Csnk2a1, Commd7, Bpifb4, Zfp341, ENSMUSG00000097602, Dynlrb1,
Cnbd2, Scand1, Dlgap4, Dhx35, Oser1, ENSMUSG00000099632, Sdc4, Slc35h1, Zmynd8, Trp53rkb, Zfas1, Gm25878, ENSMUSG00000098430, Nfatc2, Prelid3b, Dido1, Zgpat, Arfrp1, Prpf6, Lrrcc1, Tbl1xr1, Zfp639, Gnb4, Atp11b, Exosc9,
Noct, Shox2, Platr10, Fbxw7, Fcrl1, Ints3, Zfp687, Ensa, Plekho1, Gm15444, H2bc21, H2ac18, Gm20634, ENSMUSG00000105610, ENSMUSG00000087610, Lix1l, Pias3, Gphr, Gja5, Acp6, Slc16a1, Cttnbp2nl, ENSMUSG00000074344, Amigo1, Celsr2,
Slc35a3, Tlcd4, Abcd3, Usp53, Mettl14, Camk2d, Gar1, Lef1, Lef1os1, Ube2d3, 4930539J05Rik, Gm4861, Zzz3, Lyn, Ccne2, Virma, Casp8ap2, Rragd, Dnaja1, Mir207, Nfx1, ENSMUSG00000096974, Shb, Xpa, Coro2a,
Dnajc25, ENSMUSG00000092345, Ttc39b, Bnc2, Usp1, ENSMUSG00000028612, Tut4, ENSMUSG00000028698, Mutyh, Toe1, Urod, Atp6v0b, Ebna1bp2, Cfap57, Exo5, Mtf1, Clspn, Zmym6, Smim12, Ptpru, Mecr, Rcc1, Atp5if1, Smpdl3b, Stmn1,
ENSMUSG00000092812, Paqr7, Luzp1, Ubr4, Sdhb, Dnajc16, Fhad1, Prdm2, Plod1, Srm, Vamp3, Camta1, Gnb1, Gm16008, Plekhn1, Noc2l, Cdk14, ENSMUSG00000086769, Tmub1, ENSMUSG00000105858, Gm26608, Insig1, Ube3c, Cenpa, Mapre3,
ENSMUSG00000106229, Gpn1, ENSMUSG00000107142, Gm42965, Nsd2, Nelfa, Sh3tc1, Mrfap1, Zfp518b, Qdpr, Lcorl, Tbc1d1, Apbb2, Stap1, Rufy3, Gpat3, ENSMUSG00000106492, Abcg3, Gbp11, Pigg, Gm43081, Pcgf3, Pitpnb, ENSMUSG00000099219, Gm27680,
Srrd, Hps4, ENSMUSG00000104576, Ficd, Ung, Mmab, Mvk, 2210016L21Rik, Srsf9, Rplp0, Ksr2, Tmem116, Erp29, Mir7031, Hvcn1, Vps29, Rad9b, Camkk2, Gm43684, Bri3bp, Ran, Zfp11, Fzd9, Hip1, Orai2,
Fis1, Ufsp1, Mir8116, ENSMUSG00000029720, Fbxo24, Lrch4, ENSMUSG00000106478, Zscan21, Ap4m1, Mcm7, Zfand2a, Gm43195, Mrm2, Nudt1, Eif3b, Gna12, Spdye4b, Rbak, Pomp, Slc7a1, 8430423G03Rik, B3glct, Rpa3, Umad1, Gm45062,
Pot1a, Garin1b, 2210408F21Rik, Slc35b4, Trbv10, Pdia4, Zfp956, Zfp775, ENSMUSG00000107574, Malsu1, Tra2a, Snx10, Znrf2, Vamp5, Tmsb10, Hk2, Mthfd2, Gm43890, Mob1a, Snrpg, Gm44417, Eogt, Gm44065, Foxp1, Sumf1,
Thumpd3, Gm43868, Plxnd1, Clec4e, Lpcat3, Eno2, Gapdh, Tulp3, Gm26770, 2310001H17Rik, Cd69, Ybx3, Gm44013, Gm15706, Ndufa3, Tmem238, Zfp524, Gm44973, Zfp865, Zfp583, ENSMUSG00000098900, ENSMUSG00000110105, Zfp606, Rps5, Zfp446,
Bicra, Arhgap35, Six5, Qpctl, Snrpd2, Relb, Zfp180, 4732471J01Rik, Bckdha, Exosc5, Itpkc, ENSMUSG00000084974, Numbl, Zfp607a, Tbcb, Polr2i, Proser3, Mir9769, Cox6b1, Rbm42, Usf2, Scn1b, Faap24, Pdcd5, Cd33,
1700008O03Rik, Med25, Bcat2, Sergef, Cib1, Gdpgp1, Rccd1, Blm, Whamm, Tm6sf1, Fzd4, Eed, E230029C05Rik, 2310010J17Rik, Tmem126b, Pak1, Uvrag, Gm45185, Lipt2, Plekhb1, Fchsd2, Lamtor1, Lrrc51, Trim68, Trim12c,
Zfp143, ENSMUSG00000073867, Plekha7, Prkcb, Tmem219, Prss36, Tial1, Gm32816, Inpp5f, Mcmbp, Bnip3, Scgb1c1, C330022C24Rik, Pnpla2, Chid1, Ap2a2, Kcnq1ot1, Ankrd10, Mir7238, Tdrp, Gpat4, ENSMUSG00000103925, Zfp703, Rab11fip1, Pofut3,
Prag1, Ufsp2, Cfap96, Snx25, Gm15634, Casp3, Primpol, Zfp964, Zfp869, Rex1bd, Tmem221, Cherp, Slc35e1, Smim7, ENSMUSG00000109873, Mmaa, ENSMUSG00000097174, Mir8111, Misp3, Mir1199, Rfx1, C330011M18Rik, Dcaf15, Man2b1, Crnde,
Cfap20, Pdp2, Pdpr, ENSMUSG00000084808, Mir1957b, Gabarapl2, Mvd, Snai3, Aprt, Birc3, Cep295, Anln, Eepd1, Pus3, Gm16096, Arcn1, Plet1os, Pts, Gm47077, Bco2, Il18, Pih1d2, Nkapd1, Ppp2r1b, Tspan3,
Snupn, Ptpn9, Ubl7, Sema7a, Cd276, ENSMUSG00000103486, Pkm, ENSMUSG00000111180, Ints14, ENSMUSG00000095738, Rnf111, Adam10, Rab27a, Myo6, Phip, Syncrip, Tmed3, Slc9a9, Atp1b3, Wdr82, ENSMUSG00000103103, Setd2, Fbxl2, Crtap, Acvr2b,
ENSMUSG00000111639, Rpsa, Sec22c, Fyco1, Otud5, Was, Slc9a7, Uba1, Nkrf, Apln, Fmr1, ENSMUSG00000098736, Mecp2, Dkc1, Mpp1, F8, Fundc2, Prrg1, Msn, Il2rg, ENSMUSG00000092463, Chmp1b2, Tent5d, Diaph2, Fam199x,
Tmem164, Prdx4, Mbtps2, Pdha1, Ctps2, Rab9, Gm1720, Snhg6, Eya1, Terf1, Tmem70, ENSMUSG00000102766, Prim2, 1700001G17Rik, Bag2, Zfp451, Eif5b, Txndc9, Rpl31, Il18r1, Tgfbrap1, Nab1, Kctd18, Raph1, Nrp2,
Fzd5, Kansl1l, Rpl37a, Zfp142, Bcs1l, Abcb6, Gm47791, ENSMUSG00000113973, A630001G21Rik, Mir8096, Spata3, Pde6d, Cops7b, Eif4e2, Atg16l1, Ackr3, Ift54, Fam174a, Ppip5k2, Mgat5, Gm25549, Ctse, Gm29103, Syt2, Ptprv,
Rnpep, Tmem9, Ddx59, 9230116N13Rik, ENSMUSG00000097113, 1700025G04Rik, Tsen15, Colgalt2, Xpr1, Axdnd1, Cenpl, Dars2, Klhl20, Pigc, Gm38304, Mettl13, Prrc2c, Atp1b1, Pou2f1, Gm26665, Gm37982, ENSMUSG00000102909, Nuf2, Dcaf8, Kif26b,
Tmem63a, Dusp10, 1700056E22Rik, Akap12, Tab2, Utrn, Fuca2, ENSMUSG00000110958, Sgk1, Arhgap18, Traf3ip2, Scml4, Crybg1, ENSMUSG00000075162, Mcm9, Prf1, Cabin1, Gm16240, Pcnt, Col18a1, Prss57, ENSMUSG00000095615, Atp8b3, Adat3, Scamp4,
Btbd2, Matk, Cactin, Glt8d2, Ric8b, Cry1, Arl1, Gm4925, Bltp3b, Eea1, Btg1, Gm34574, Cpsf6, Slc35e3, Irak3, Xpot, Mir8104, Usp15, ENSMUSG00000099088, Gm4129, Ankrd52, ENSMUSG00000088393, Cd63, 4921536K21Rik, Dusp18,
Gm11998, Cep68, Lgalsl, Fancl, Il9r, Pttg1, Ttc1, Rack1, Gm25296, Phykpl, ENSMUSG00000108218, Zcchc10, Mir7671, ENSMUSG00000086039, Hint1, Sap30l, 2010001A14Rik, Zfp692, ENSMUSG00000106175, Rasd1, Mir6921, Natd1, Map2k3, Adprm, Sco1,
Myh10, Cyb5d1, Naa38, Tnfsfm13, Tnfsf12, Spag7, Rpain, Nup88, Rpa1, Smyd4, Ywhae, Nsrp1, Mir423, Coro6, Trp53i13, Flot2, Sarm1, Ift20, Tnfaip1, Suz12, Ap2b1, Rnft1, Ypel2, Gdpd1, Gm11479,
Ska2, ENSMUSG00000098925, ENSMUSG00000105115, Akap1, Mrpl27, Eme1, Xylt2, Gm11542, Ppp1r9b, Dlx4, ENSMUSG00000085578, 4833417C18Rik, Cbx1, Kpnb1, Med1, Nr1d1, Klhl11, Aarsd1, Lsm12, Atxn7l3, Ubtf, Fmnl1, Arhgap27, Bptf, Fam20a,
ENSMUSG00000087259, Nherf1, Grb2, Wbp2, Rhbdf2, Sec14l1, Cbx2, Chmp6, Rac3, Csnk1d, Rab10, Dnmt3a, Cenpo, Ptrhd1, Itsn2, Gm3625, Fkbp1b, Rock2, Gm48398, Rrm2, Id2, Arl4a, Arl4aos, Heatr5a, Gm527
